Organism: Rattus norvegicus
Source: miEAA, GO Annotations indirect mature

microRNAs (1):
rno-miR-139-5p

microRNA set: 1-alkyl-2-acetylglycerophosphocholine esterase complex (GO:0008247)
